Organism: Mus musculus
Source: Mouse Genome Informatics, Mammalian Phenotype annotations of single-gene genotypes

Genes whose perturbation gives this phenotype (1):
- Zbtb20 (zinc finger and BTB domain containing 20): Zbtb20<tm1Stoy>/Zbtb20<tm1Stoy> PMID:22689450

Further genes annotated to more specific terms (2):
- Eml1 (echinoderm microtubule associated protein like 1)
- Nr2e1 (nuclear receptor subfamily 2, group E, member 1)

Phenotype: abnormal subiculum morphology
any structural anomaly of the transitional zone between the parahippocampal gyrus and the Ammon gyrus
Identifier: MP:0008287
Parent terms: is a abnormal hippocampus morphology
Child terms with annotated genes: abnormal subiculum size (1); abnormal dorsal subiculum morphology (1)
